Organism: Danio rerio
Source: Gene Ontology annotations
Aspect: biological process
Evidence codes: IBA biological aspect of ancestor; IMP mutant phenotype

Genes annotated directly (2):
- llgl2 (LLGL scribble cell polarity complex component 2): acts upstream of or within, IMP PMID:15983403; IMP PMID:19911055
- plecb (plectin b): involved in, IBA

GO term: hemidesmosome assembly
Assembly of hemidesmosomes, integrin-containing protein complexes that bind to laminin in the basal lamina. Hemidesmosomes form the contact between the basal surface of epithelial cells and the underlying basal lamina.
Identifier: GO:0031581
Parent terms: is a cell-substrate junction assembly
